# CYCSP5 (CYCS pseudogene 5)

Organism: Homo sapiens
Source: LncTarD

Positively regulated targets (1):
- IGF1 (insulin like growth factor 1): Polycystic ovary syndrome, ceRNA(miR-27a-3p), cell proliferation(+);apoptosis process(-); PMID 31891769

Negatively regulated targets (1):
- E-cadherin: Gastric cancer, cell viability(+);cell metastasis(+); PMID 32357145
